Gene set: hsa-miR-18b
Species: Homo sapiens
Database: Harmonizome dataset TargetScan Predicted Conserved microRNA Targets
Description: microRNA 18b. microRNAs (miRNAs) are short (20-24 nt) non-coding RNAs that are involved in post-transcriptional regulation of gene expression in multicellular organisms by affecting both the stability and translation of mRNAs. miRNAs are transcribed by RNA polymerase II as part of capped and polyadenylated primary transcripts (pri-miRNAs) that can be either protein-coding or non-coding. The primary transcript is cleaved by the Drosha ribonuclease III enzyme to produce an approximately 70-nt stem-loop precursor miRNA (pre-miRNA), which is further cleaved by the cytoplasmic Dicer ribonuclease to generate the mature miRNA and antisense miRNA star (miRNA*) products. The mature miRNA is incorporated into a RNA-induced silencing complex (RISC), which recognizes target mRNAs through imperfect base pairing with the miRNA and most commonly results in translational inhibition or destabilization of the target mRNA. The RefSeq represents the predicted microRNA stem-loop. [provided by RefSeq, Sep 2009] (NCBI Entrez Gene Database, 574033)
Link: http://www.targetscan.org/cgi-bin/targetscan/vert_70/targetscan.cgi?mirg=hsa-miR-18b
Set type: microRNA
Association: target gene-microRNA associations predicted using conserved miRNA seed sequences
Measurement: association by computational motif search

Genes (275):
EPB41L1, FAM3C, FGF1, DICER1, HSF5, ERI1, FBXL3, ZNF367, PHC3, MAP3K1, HEATR5A, ATM, PHF20L1, TRAPPC8, HLF, MAP7D1, CREBL2, GIGYF1, THBD, ATXN1, KCNH7, PARD6B, HMBOX1, SH3BP4, PATJ,
TMEM170B, NEDD9, PTP4A3, MYLK, KCNA1, XYLT2, TIMCC, BRWD1, MAPK4, ZCCHC3, LRRFIP1, VMA21, RAB11FIP2, NCOA1, SLC50A1, DDX18, GCLC, DAAM2, INPPL1, SMAP2, BEND3, ABTB2, SOX6, ZFP62, PDE4D,
ETV6, IRF2, ELOVL1, NEDD4, KLHL20, HIF1A, KPNA6, CNTNAP1, HMGCS1, TLL2, C22orf31, ADD3, CIMIP2B, CCN2, TBPL1, PTGFRN, ORAI3, DIRAS2, TTPAL, ANKRD13C, HSF2, XYLT1, MBOAT2, FRYL, NEO1,
RUNX1, RNF4, PDZD2, KIAA0513, KCNJ2, RABGAP1, FNBP1, UBTD2, SORBS2, SMAD2, SLC12A6, BTG3, RORA, FRS2, PSD3, FNDC3B, TNFAIP3, HCFC2, OLFML2B, NOTCH2, CLCC1, MACIR, PHF19, UHMK1, CDK19,
ATXN1L, CEMIP2, NXT2, THBS1, BRWD3, OSBP2, ASXL2, KDM5B, GNPDA2, PKNOX1, ENDOD1, EXPH5, F3, LSM14B, ENC1, LMO4, HEG1, USP24, IGF1, RAB5C, TWF1, AEBP2, MBNL1, FCHSD2, FOXH1,
TRIOBP, PHF2, ZCCHC4, SIX3, ATP13A1, CEP85L, KCMF1, SUCO, FAM229B, STK4, NRG1, DIP2C, FBXO28, PSME3IP1, TMEM248, TENM3, NR1H2, TEX2, SMARCC2, RAB22A, CCND2, OTX1, BHLHE22, CDK2, NACC1,
SIM2, ZCCHC24, TPM3, MDGA1, CLIP3, RGS4, SAR1A, MARCHF5, SLC6A6, ATXN7L1, SIK3, MEF2D, TENM4, UNG, PDE1B, CLCN4, CCDC88A, NDFIP1, YWHAB, SNRK, ZBTB4, CRIM1, IGF2BP2, FOSL2, ESR1,
DOCK4, HTR1D, TRIB2, PIAS3, KLHL3, ADAMTS9, YBX3, AKR1D1, NOS1, DPP10, ALCAM, ZSCAN30, SLC35E1, KCTD16, LAT, ZNF280C, C1orf21, SEC14L3, ZBTB47, PAPPA, UBE2Z, KIT, MAP3K20, CSRNP3, ATP8A1,
CTDSPL, CACNB3, SH3KBP1, RIMKLA, TRIM2, SYNCRIP, HMG20B, SATB1, ROBO2, INO80D, KDM2A, NIPAL3, FGFR3, OCRL, TAOK1, LIF, MYO1C, NREP, CORO2A, KHDC4, NCOA2, CDH6, BBX, CADM2, LIN28A,
TNRC6B, EHMT1, LIN54, UQCRB, ANKRD50, ANK3, ADAT2, JAKMIP3, ISM1, MAPK1IP1L, OSTM1, NUFIP2, CAMKK2, NAA50, CANX, FAM216B, NFAT5, NR3C1, RASAL2, STAM2, KLHL15, RCOR1, PRTG, PLEKHA6, HIPK2,
RLIM, ZNF704, TLL1, AGPAT3, SLC1A2, JMY, LPP, FKBP5, ZC3H12C, UBE2G1, ZBTB44, NACC2, IGSF3, GIGYF2, POU2F1, MTF1, SMG1, DCTN5, NKTR, ANKRD52, ZNF275, KIF3B, NAV1, DSC3, ZNF618
